GO term: negative regulation of nodal signaling pathway
Species: Xenopus laevis
Database: Gene Ontology annotations
Description: Any process that stops, prevents or reduces the frequency, rate or extent of nodal signaling pathway.
Identifier: GO:1900108
Synonyms: down regulation of nodal signaling; down regulation of nodal signaling pathway; down-regulation of nodal signaling; down-regulation of nodal signaling pathway; downregulation of nodal signaling; downregulation of nodal signaling pathway
Parent terms: is a negative regulation of activin receptor signaling pathway; is a regulation of nodal signaling pathway
Regulates: negatively regulates nodal signaling pathway
Aspect: biological process
Evidence codes: IGI genetic interaction; IMP mutant phenotype

Genes annotated directly (2):
- cer1.S (cerberus 1, DAN family BMP antagonist S homeolog): acts upstream of or within, IGI with nodal1.L PMID:10067895
- dand5.S (DAN domain family member 5, BMP antagonist S homeolog): acts upstream of or within, IMP (part of determination of left/right symmetry) PMID:17239842; IMP (part of determination of left/right symmetry) PMID:20381352
